Relations of Homo sapiens KATNAL1 in curated interaction databases, through Pathway Commons

KATNAL1 interacts with AIRIM (IntAct/BioGRID) [PMID 25416956, 32296183]; ARHGAP24 (BioGRID) [PMID 36168627]; ASCC2 (IntAct/BioGRID) [PMID 32296183]; ATF2 (BIND) [PMID 15546613]; BYSL (IntAct/BioGRID) [PMID 32296183]; CCT2 (BioGRID) [PMID 33961781]; CDK1 (IntAct) [PMID 26929214]; CDK16 (IntAct) [PMID 26929214]; CDK18 (IntAct) [PMID 26929214]; CDK2 (IntAct) [PMID 26929214]; CEBPB (BIND) [PMID 16054042]; CEBPG (BIND) [PMID 16054042]; CEP57L1 (IntAct/BioGRID) [PMID 25416956, 32296183]; COX17 (IntAct/BioGRID/HPRD) [PMID 16189514, 25416956]; CTNNA3 (IntAct/BioGRID) [PMID 32296183]; DIAPH3 (IntAct) [PMID 26929214]; DISC1 (BIND) [PMID 14623284]; E2F1 (BIND) [PMID 11799067]; E2F4 (BIND) [PMID 11799067, 15525513, 15782160]; ELAVL1 (BioGRID) [PMID 19322201]; FKBP2 (IntAct/BioGRID) [PMID 30021884]; GCC1 (IntAct/BioGRID) [PMID 32296183]; GRB14 (BIND) [PMID 14623284]; GUCA1A (IntAct/BioGRID) [PMID 32296183]; HNRNPL (BioGRID) [PMID 28611215].
KATNAL1 interacts with IQGAP1 (IntAct) [PMID 26929214]; IQUB (IntAct/BioGRID) [PMID 32296183]; JUN (BIND) [PMID 15546613]; KATNA1 (IntAct) [PMID 26929214]; KATNB1 (IntAct/BioGRID) [PMID 26929214, 37689310]; KATNBL1 (IntAct/BioGRID) [PMID 25416956, 26929214, 31515488, 32296183, 33961781]; KATNIP (IntAct) [PMID 26714646]; KLC4 (IntAct/BioGRID) [PMID 25416956, 32296183]; MEOX2 (BioGRID) [PMID 32296183]; MYC (BIND) [PMID 15944709]; NRF1 (BIND) [PMID 15525513]; PCM1 (IntAct) [PMID 26929214]; PFDN1 (BioGRID) [PMID 33961781]; PGAM2 (IntAct/BioGRID) [PMID 32296183]; PITPNC1 (IntAct/BioGRID) [PMID 32296183]; PLEKHA4 (BioGRID) [PMID 31091453]; PLK2 (IntAct) [PMID 26929214]; POLR2A (BIND) [PMID 15899964]; RBL2 (BIND) [PMID 15525513]; RIGI (BioGRID) [PMID 32513696]; S100A2 (BioGRID) [PMID 33961781]; S100A6 (BioGRID) [PMID 33961781]; SIAH1 (IntAct/BioGRID) [PMID 25416956]; SPEF2 (IntAct) [PMID 26929214]; TAF1 (BIND) [PMID 15899964].
KATNAL1 interacts with TRIM67 (BioGRID) [PMID 36215168]; TUBA1A (IntAct) [PMID 26929214]; TUBA1B (IntAct) [PMID 26929214]; TUBA1C (IntAct) [PMID 26929214]; TUBA3C (IntAct) [PMID 26929214]; TUBA3D (IntAct) [PMID 26929214]; TUBA3E (IntAct) [PMID 26929214]; TUBA4A (IntAct) [PMID 26929214]; TUBA4B (IntAct) [PMID 26929214]; TUBB (IntAct) [PMID 26929214]; TUBB1 (IntAct) [PMID 26929214]; TUBB2A (IntAct) [PMID 26929214]; TUBB3 (IntAct) [PMID 26929214]; TUBB4A (IntAct) [PMID 26929214]; TUBB4B (IntAct) [PMID 26929214]; TUBB6 (IntAct) [PMID 26929214]; TUBB8 (IntAct) [PMID 26929214]; VPS4B (IntAct/BioGRID) [PMID 32296183]; ZNF69 (IntAct/BioGRID) [PMID 25416956, 32296183].
KATNAL1 is in a complex with KATNA1 (CORUM) [PMID 26714646]; KATNB1 (IntAct/CORUM) [PMID 14681455, 26714646, 28436967, 28783150, 29752405]; KATNBL1 (IntAct/CORUM) [PMID 14681455, 26714646, 28436967, 28783150, 29752405].